GO term: DNA topoisomerase type II (double strand cut, ATP-hydrolyzing) complex
Species: Gallus gallus
Database: Gene Ontology annotations
Description: Complex that possesses DNA topoisomerase II (double strand cut, ATP-hydrolyzing) activity.
Identifier: GO:0009330
Parent terms: is a catalytic complex
Aspect: cellular component
Evidence codes: ISS sequence or structural similarity

Genes annotated directly (1):
- TOP2A (topoisomerase (DNA) II alpha): part of, ISS
